microRNA set: CRHBP
Species: Homo sapiens
Database: miEAA, miRTarBase mature

microRNAs (1):
hsa-miR-16-5p
